# gga-miR-1791-5p

Organism: Gallus gallus
Source: miRDB v6.0
Method: targets predicted by MirTarget, scored from 50 to 100; a score above 80 is most likely real

Predicted targets, score 80 to 90 (66):
ABHD6, ABL2, AFF4, ANKS3, ATCAY, ATP10B, BACE1, CCDC13, CDK5RAP1, CDR2L, CNTN3, COL8A2, DGKG, DOCK5, EHF, ERMN, FAM155B, FAM53B, FBXO42, FBXW11, FCN3, FKBP10, GAS7, GSTA2, HRH2,
ITGB2, KCNG2, KIF21B, KRT17, LDAH, LZTS3, MAP2K3, MAVS, MBNL3, NGEF, NMD3, NPLOC4, OPHN1, PAFAH1B2, PASK, PIEZO1, PINX1, PKNOX1, PLXNA1, PPM1A, PRADC1, RAB11FIP3, RAD51B, RER1, RGS8,
RNF166, SCNN1A, SEPTIN9, SGCG, SH3RF2, SLC2A6, SMARCD1, SMG7, SUSD6, TLCD3A, TNNI1, TRPC5, VSTM2L, WDFY1, ZMYM4, ZNF212

Predicted targets, score 90 to 100 (21):
- PLAGL2 (PLAG1 like zinc finger 2)
- SCNN1D (sodium channel epithelial 1 delta subunit)
- CDK18 (cyclin dependent kinase 18)
- F5 (coagulation factor V)
- TMEM170A (transmembrane protein 170A)
- H6PD (hexose-6-phosphate dehydrogenase (glucose 1-dehydrogenase))
- ZBTB43 (zinc finger and BTB domain containing 43)
- LAMTOR3 (late endosomal/lysosomal adaptor, MAPK and MTOR activator 3)
- TEX264 (testis expressed 264)
- DHX58 (DExH-box helicase 58)
- ADCY1 (adenylate cyclase 1)
- DDA1 (DET1 and DDB1 associated 1)
- NHLH1 (nescient helix-loop-helix 1)
- KCNAB2 (potassium voltage-gated channel subfamily A regulatory beta subunit 2)
- IRF7 (interferon regulatory factor 7)
- PGP (phosphoglycolate phosphatase)
- SFRP1 (secreted frizzled related protein 1)
- CCNI2 (cyclin I family member 2)
- CLEC16A (C-type lectin domain family 16 member A)
- IGF2BP3 (insulin like growth factor 2 mRNA binding protein 3)
- NAGPA (N-acetylglucosamine-1-phosphodiester alpha-N-acetylglucosaminidase)

Transcript models since retired from RefSeq, score 80 or more (60):
XM_004935493, XM_004935494, XM_004945358, XM_004948741, XM_015273685, XM_015273686, XM_015274588, XM_015275838, XM_015277085, XM_015277088, XM_015277246, XM_015278245, XM_015278246, XM_015278247, XM_015278248, XM_015278249, XM_015278253, XM_015278254, XM_015278255, XM_015279150, XM_015284909, XM_015285631, XM_015285640, XM_015289136, XM_015290449,
XM_015290450, XM_015290451, XM_015290453, XM_015290455, XM_015290456, XM_015290457, XM_015291525, XM_015294063, XM_015294706, XM_015294726, XM_015295215, XM_015295220, XM_015295223, XM_015295338, XM_015296111, XM_015296153, XM_015296458, XM_015297029, XM_015297072, XM_015297488, XM_015297491, XM_015297574, XM_015298359, XM_015299360, XM_015299361,
XM_015299600, XM_015299835, XM_015300078, XM_015300914, XM_015300937, XM_414946, XM_415281, XM_417326, XM_419584, XM_419869
